alcohol-related neurodevelopmental disorder
Homo sapiens, Alliance of Genome Resources disease annotations

A fetal alcohol spectrum disorder that results in central nervous system dysfunction and behavioral and/or cognitive deficits due to prenatal alcohol exposure.

Identifier: DOID:0050667
Synonyms: ARND; static encephalopathy
Parent terms: is a fetal alcohol spectrum disorder
Evidence codes: IEA electronic annotation

Associated genes (9):
- SLC13A1 (solute carrier family 13 member 1): implicated via orthology, IEA based on Indy (Dme)
- SLC13A2 (solute carrier family 13 member 2): implicated via orthology, IEA based on Indy (Dme)
- SLC13A3 (solute carrier family 13 member 3): implicated via orthology, IEA based on Indy (Dme)
- SLC13A4 (solute carrier family 13 member 4): implicated via orthology, IEA based on Indy (Dme)
- SLC13A5 (solute carrier family 13 member 5): implicated via orthology, IEA based on Indy (Dme)
- TEX28 (testis expressed 28): implicated via orthology, IEA based on Dmtn (Dme)
- TMCC1 (transmembrane and coiled-coil domain family 1): implicated via orthology, IEA based on Dmtn (Dme)
- TMCC2 (transmembrane and coiled-coil domain family 2): implicated via orthology, IEA based on Dmtn (Dme)
- TMCC3 (transmembrane and coiled-coil domain family 3): implicated via orthology, IEA based on Dmtn (Dme)
